Organism: Homo sapiens
Source: DGIdb

Targets (7):
- TSHR (thyroid stimulating hormone receptor): DTC
- MITF (melanocyte inducing transcription factor): DTC
- GMNN (geminin DNA replication inhibitor): DTC
- NFE2L2 (NFE2 like bZIP transcription factor 2): DTC
- HTT (huntingtin): DTC
- ATAD5 (ATPase family AAA domain containing 5): DTC
- SMAD3 (SMAD family member 3): DTC

Compound: GNF-PF-2335
